# proliferative glomerulonephritis

Organism: Homo sapiens
Source: Harmonizome dataset DISEASES Text-mining Gene-Disease Association Evidence Scores
Set type: disease
Association: gene-disease associations from automated text-mining of biomedical literature
Measurement: association by text-mining

Genes (84):
SPG7, CD79A, PIGN, CYCS, THY1, C3, ALB, COX5A, OTUB1, FN1, BSX, CR1, PCNA, LYZ, TGFB1, MPO, MAP3K13, ASAP1, CFP, EBI3, PRTN3, TTK, MAP3K12, TNFSF13B, WAS,
TMPRSS13, CENPV, CFH, C4B, IGHA1, FTH1, EDA, IL27RA, PODXL, C1S, MAP3K11, CCL2, TNNT1, C1QA, LAMP3, CD4, SERPINF2, CD68, ACE, SLK, C5AR1, TGFB3, FANCB, FCGR2A, CCN2,
RAPGEF1, ARNT, IL6, F12, DCN, PDGFC, HSP90AA1, DCLK3, SLC3A2, CLEC4C, CD48, TLR7, TFPI, LCN2, MGAT4C, S100B, PTAFR, SYNPO, SELP, CD2AP, TLR3, CPN1, RCC1, PROCR, PLG,
CDIPT, RARA, CSF1, CD40LG, LBR, IL1A, ACTN4, NID1, SERPINE1
